Organism: Homo sapiens
Source: Harmonizome dataset COSMIC Cell Line Gene Mutation Profiles
Set type: cell line
Association: gene-cell line associations by mutation of gene in cell line
Measurement: gene mutation by data aggregation

Genes (1010):
DLEC1, STAC, ZBTB32, TCEAL2, ACER1, EEF1E1, CERCAM, HARBI1, NXPE4, PDE1C, C6, ATP13A5, SAMD1, TMPRSS2, AGO3, P2RX2, AQP4, SON, SERPINB4, HSPG2, HERC2, AIFM2, BAZ1B, SALL1, PDE4DIP,
MYO9B, GCC1, VSTM1, IRAG1, PML, CEP89, SYN3, ZNF571, ZNF716, FLG, SLC30A8, GJA8, KHK, NCKIPSD, ATN1, MED24, PFKL, INPP5B, SHANK1, TRPC6, GARIN1A, TYR, HECW2, GPR55, ITGB1,
COL21A1, WDFY3, OR6C6, OR10S1, TMPRSS15, ABCA7, FRMPD1, LRP6, ST6GALNAC2, GLOD4, SPRY4, ADAMTSL4, DNER, ZNF839, LPIN1, ZSWIM2, TRAF6, TULP3, PLCG2, SCNN1G, METTL2B, SEZ6L, KIR3DX1, PIKFYVE, MAP3K5,
STXBP5L, ABLIM3, A2M, OR10H2, ANKRD62, SCGB3A2, TTC7A, NOB1, ABCB9, INPP5D, COL4A3, EGFLAM, ZNF768, CLEC6A, ZCCHC2, ZNF222, ABCA9, NETO1, SH3BP2, PTH, SHROOM2, MED1, KCNMA1, PDE8A, LRRC7,
REG3G, MAGI1, CACNB1, CTAGE1, NOL4, OR2AP1, GLB1, GLRB, PRKCQ, ITGB8, ARHGAP18, MPND, CYP21A2, SIGLEC7, CLCNKA, COL5A2, HAPLN3, KAT6B, SLC34A2, GRIA1, SLC9A7, WDR49, STAB2, ADAMTS10, HCFC1R1,
USP54, RFX6, PTPRS, ACAD11, PSD4, ARL17A, IL31RA, SIK3, UBTF, CUBN, AGRN, PENK, PCOLCE, ZBTB35, GALNT10, SLC7A2, TYK2, PPM1E, P2RX5, ACSL4, SAMSN1, SLC34A1, SLC45A1, LEMD3, ANO6,
PLCZ1, XIRP2, CENPC, FLT3LG, EPB41L4A, GPR6, CCDC9, PAPPA2, SAP130, TNN, POGZ, EPHA6, DVL2, WDR81, THAP12, SLFNL1, TRPM1, FAT4, NCOA6, MTR, GIMAP6, TMEM132B, DHX37, VPS72, GATA6,
NEBL, OR5P3, KRTAP4-6, SMPD3, CHRND, ROS1, TLR3, VNN1, RBMS1, RNF220, LPA, PIK3CG, KIF3C, RGPD4, SVEP1, CNOT12, NAT2, ZNF17, IZUMO1R, LILRA5, PFKM, GABRB2, SLC6A12, NUP210L, TJP3,
DEPDC1, FOXL1, ZSCAN16, RPGRIP1, AMIGO2, DNAJC6, MRGPRX1, MTMR3, PPP1R13B, CEL, TRAPPC8, TMPRSS9, SH3RF2, PCDH15, IGSF1, RLBP1, FGD5, PAFAH1B3, TTC6, LIMK1, SLC30A3, UNC13C, FAT2, GRID2, DNAH2,
CYP4B1, OR11L1, COL5A1, DSC1, OR52R1, GYS2, PBX1, USP34, LMAN1L, SAMD7, MYBPC3, PCDHAC1, PIK3C2G, ABCA3, CHAT, PRR19, ANKRD11, SNRNP200, ATP2C2, RELN, CLASP1, HNF4G, PKD1L1, TIE1, KIAA1671,
MYO7B, TBC1D15, LRRC52, EML3, SLCO3A1, TNNC2, ZNF257, LRRTM3, BCL9L, IRF4, SPINK5, FAM167A, MAPRE2, HNRNPA3, C5, VSIG10, NTS, SLC26A10P, DNAH9, MYO16, SAXO6, ANKRD30B, DSCAML1, CFL2, ASPRV1,
TEX15, OR2A7, DNAH5, COL2A1, RBFOX1, UGT8, TTBK1, PGAM4, FGGY, EPM2A, SMCR8, KCNIP1, UCKL1, NTSR2, ANKRA2, ARHGEF25, ATP7B, PLG, PKD1L2, DHRS7C, KRT7, NFATC4, SEMG1, PCDHA1, SACK1H,
CLASRP, ATXN3, TDRD12, SUSD4, TXNDC16, CDC42BPG, RYR2, OR10H5, GUF1, CPNE4, NOD1, SACK1B, ABCA13, ZNF423, USH1G, FMNL2, IFT172, ADGRG4, KRT31, ADCY6, PZP, FKBP5, BCL11A, PPM1N, TBC1D8,
TP53, PLCB4, CFAP100, MUC5AC, DGKI, TRPA1, STEAP3, MAP2, INTS9, SPATA13, CHD7, ELANE, CCDC102B, ADAMDEC1, TFAP2D, MYH14, BAZ2A, INO80D, PLXNB3, MAGEC1, HEPH, MEGF11, LATS1, PARP8, MAP3K2,
TRPC4, MAP3K9, HYDIN, BRAF, HERC1, SPZ1, ADGRF2P, KALRN, EHMT1, ADAM21, PTCD1, ACACB, LPO, F5, NR2F1, IGSF22, SMYD4, MUC12, SLIT3, RIMS2, ADAP1, C8B, TNFAIP2, PKLR, ZNF281,
LCN2, PHF10, PPARGC1B, TDRD9, CHRNB4, P3H1, ZNF90, ARHGEF5, CFAP46, PPP3CB, CYP24A1, GNAO1, PTPRN2, CDRT15, CFHR3, ZFHX2, SYNE3, HTR3A, CEP85, UBR4, PCLO, EPHA4, FAM90A1, KDR, TLR4,
USP37, DYNC1H1, DAP3, MYO5B, SMAD9, KIR3DL2, TBC1D30, POTEC, CES4A, SYNE1, IL18R1, KANSL1, ZSWIM3, PTH2R, UMODL1, NCF2, ZNF616, OBSCN, BASP1, DSN1, SLC10A2, PHLPP2, TEX261, PAX5, MS4A14,
FAS, ZNF114, PCDHB11, REG3A, TBCCD1, COL19A1, NLRP5, FRMD4B, DEFA4, ZFAT, MLST8, RPS6KA6, OR51B5, SNRPB2, MTOR, BICC1, ADGRF4, TRIM49B, REEP4, DMBT1, FBXO21, GPATCH8, OR8D2, ZBTB6, ZDBF2,
SIGLEC14, SLC25A47, KCNG4, CHGB, JADE3, IRGQ, JAK3, OR7C2, FRMD4A, BMPER, KRT80, PRCC, TRPC7, SLC12A1, EPB41L2, ACAP2, DSP, OLFML2A, SLC22A8, CSF1R, LIPG, EFR3B, MLIP, TFEC, RBM22,
ACAN, SSH1, OR8D1, CACNA1S, MORC1, NNAT, ZNF23, TPTE, SCAND3, ZMIZ1, CALR3, ASAH1, OR8U3, HERC5, KYNU, FANCD2, ADGRV1, LRRC1, ZNF564, SI, ZNF335, KIR2DL4, BDKRB2, ZP1, IDO2,
OR10K2, DNAAF1, UBFD1, SEZ6, NNMT, OR2M4, TENM1, RAB11B, PCDHB2, LILRA1, TTN, PRP4K, CYLC1, P2RX7, INSR, GPATCH1, DSC2, FBN2, DET1, IBSP, SLCO6A1, KMT2C, RPAP1, ZNF721, SLC8A1,
ADD2, CAPSL, EPX, MUC5B, ST18, KCNN1, FLJ44635, MDC1, FMO2, ARHGAP25, CCNB1, PPP1R14A, OTOG, PCDHA3, MAOA, LRRC71, CLMP, FABP12, GIMAP1, CMYA5, NUCLEOLIN, ATG16L1, WNK2, FREM1, DNAH10,
PLXNA3, ADGRL3, IZUMO1, GRID1, FGB, TAF2, CDRT15L2, ABL1, SEPTIN9, CKAP5, MYL3, PRR23B, BOC, KIF9, PLAGL1, ARHGEF15, MRRFP1, BBS1, LGALS2, KHSRP, MS4A12, STIP1, ESRRG, PKHD1L1, OR4A15,
ZNF106, STRN4, PCDHGA5, SYT7, NEMP2, SYNJ2BP, CCDC144BP, ALPL, OR4C5, DUSP22, DPRX, CMTM5, ATP2B3, ZPLD1, CCNB3, NTRK3, ODAD2, IL1RAPL1, PLIN3, KRT15, SEMA5B, HP1BP3, BCLAF1, RYR3, ATP1A4,
IL17RD, RBBP6, DPM1, NLRP2, RNF214, TPTE2, NAMPTP1, PDX1, ALDH4A1, MED13, DNAAF19, OR52A1, ZZEF1, NCAN, ITGAL, CDH9, GRM8, SIPA1L3, PIK3R3, DDC, CLSTN1, SPANXD, NR2E3, CASP8, STYXL2,
RBM15, OR5AU1, TRIM65, GABRQ, OR52E4, SLC7A11, METTL4, RHBG, AEBP1, LRFN5, OTOGL, RNF213, BCL11B, OR2T33, OXER1, PSD3, ROBO3, NOX3, TENM4, PRRC2B, ADGRE2, BRD4, KRR1, KCTD13, MTMR2,
FLT1, BAZ2B, CADM3, PDGFRA, NRXN3, GLDN, NOTCH3, RIC8A, DCC, RBM26, FAM193A, NXPH4, TBPL1, TUSC3, PRR21, PDE1A, SEL1L3, WDFY4, ACOX1, ZNF225, SLC14A1, OR5B17, ASPG, GRIN2B, SERPINB13,
ART1, FNDC1, MCPH1, SFTPA2, SEMA5A, KCNA1, OVCH1, HCN4, EIF2B5, PLCB1, RAD51AP2, AHCYL1, MALL, CRBN, FLNC, GSAP, IGFN1, KIAA1549, IGHV1OR21-1, NOS2, MGAT4C, TXLNG, PCDHGB2, HOMER3, SPTA1,
PSMD6, AKAP11, TRIP11, STXBP4, KLF7, COL9A3, DPP10, CDC42BPB, POLR2D, CYP2C18, NPAS2, ARHGEF37, VWF, FANCM, ACSM2A, RALGAPA2, MYL5, TRPM6, FLRT2, DPY19L2, SPDYC, ADGRE5, GDF5, NPY5R, SORL1,
ZNF592, KRTAP13-1, VGLL1, UGT2B28, ATP1A2, COPE, LSM3, SERPINB5, TTLL4, CXCL16, OR10A3, CFAP43, LAMB3, PCDH10, ANK1, FDPS, ZIM2, PLCD4, SLC60A1, OR14A2, MAP4K4, ABAT, EYS, POF1B, SLC5A5,
MRGPRD, SYNJ2, HS3ST5, LRRC30, ADAMTS15, RP1L1, ADAMTS20, SMO, ATP6V0B, ZNF774, FBXO3, PTPN5, PRSS55, THEMIS, BLK, SCIN, VEGFC, PDGFRL, KRTAP5-10, ADAMTS18, SLC4A9, NELL1, EIF3J, MTUS2, PEG3,
ABCC1, DNAJC11, ZNF681, KRT35, SAGE1, UBR1, PITPNM2, OR4K17, CEP131, ITSN2, CUL7, YAP1, ZFHX4, MUC4, GPR141, AP5M1, GABBR1, CTC1, CAPRIN1, SETD1A, RADIL, EMB, SLC38A10, KEL, SOHLH1,
COG3, WFDC8, PARP11, MTMR11, COL6A1, MCM5, KBTBD3, EPRS1, KIN, STEAP4, ADAMTSL3, PPEF2, PCDHB4, TMEM132C, ABCA4, XYLT1, CNTNAP3, NXF3, LGI2, CENPF, LRP1B, ZDHHC8, ATP8B4, JMJD1C, CLEC12B,
PRDM9, STK40, SERPINB2, STK32C, ADAM22, ADD1, NLRC5, ASPSCR1, CLIP1, A1CF, CDH18, OR10H1, MCTP2, FAM107B, C5AR2, CUL9, MUC16, TRIM3, KCNJ1, MYH7, DLGAP2, CWC25, ABCB1, TET1, DDHD1,
HMCN1, SLAMF8, ADGRB2, MXRA5, TRIO, SMAP1, CDH2, CSMD1, CPD, DSG2, ZNF708, PVR, ABCB11, CCDC144A, RALGPS2, RYR1, SCN11A, F11R, NBPF6, PAPOLG, PLCL1, SYCP1, F11, ALK, ALDH8A1,
CCDC33, FGF21, CYFIP2, PPFIBP2, MUC21, TRIM5, NMBR, GOLGA3, FAT3, NEMF, OR6M1, SULF1, DNAH17, PRDM10, EYA1, RIMBP2, IMPG2, FCRL6, PLTP, LOXHD1, KDM4E, STMN4, TNFRSF11B, ADAMTS19, PRAMEF17,
CEACAM1, CFAP65, MROH2B, TOPBP1, CRNN, MUC1, TOGARAM1, ABCC9, FBXO11, KSR2, ARHGAP44, PCDHB15, PTGIS, KPNA7, ADAMTSL1, CHAC1, ACSM2B, OC90, FPGS, CABIN1, NUP205, VPS36, CREBBP, ISYNA1, MET,
ADGRE1, PDGFRB, RHO, ENTREP1, SIGLEC1, ZSCAN5C, MYH2, RAB2B, SLC35D4, ACSBG2, TMEM255A, MYO15A, DNAH1, METTL22, ITGA7, KIAA0408, GRB2, LGALS9, SLC6A2, RTL3, RUFY4, CELA3A, CLCA1, CHTOP, GPR132,
PCDHGA6, UNC5CL, GHDC, DNAH8, TMIGD2, ST8SIA3, OR13C2, USH2A, TLR8, ZNF786, KCNJ12, OR8I2, ME1, GARS1, IL16, ASH1L, XDH, DNAJC5, PCSK1, ARHGEF19, GCNT4, FOXN4, MMP28, DNAH11, ADGB,
GGT6, FOXP3, KRT38, PTEN, KMT2A, CAMK1D, SETD2, RBM28, PELP1, MPI, ZNF556, PRDM14, TKT, PDHA1, HTR1E, ANLN, TRPC1, ZNF253, PTK2B, GRIK5, CCDC81, CNTNAP2, SEC14L5, NSD1, TM9SF2,
ZFP64, NOTCH4, CRB1, ANKRD26, LAMB2, RTTN, FAM120A, CNTN6, ANKRD36C, GJA10

Set: GCT
A Giant Cell Tumor (GCT) cell line derived from a human fibrous histiocytoma lung metastasis (Experimental Factor Ontology, EFO_0002182)
